# cerebellar granule cell precursor proliferation

Organism: Homo sapiens
Source: Gene Ontology annotations
Aspect: biological process
Evidence codes: IEA electronic annotation; ISS sequence or structural similarity

The multiplication or reproduction of neuroblasts that will give rise to granule cells. A granule cell is a glutamatergic interneuron found in the cerebellar cortex.

Genes annotated directly (3):
- ATF5 (activating transcription factor 5): involved in, ISS; IEA
- RORA (RAR related orphan receptor A): involved in, ISS; IEA
- SHH (sonic hedgehog signaling molecule): involved in, ISS; IEA

Identifier: GO:0021930
Parent terms: is a cell proliferation in external granule layer
